Gene set: PMC6478283 F13
Species: Homo sapiens
Database: Enrichr library PFOCR Pathways 2023
Study: PMC6478283
Set type: genes read from a pathway figure of a published paper
Resource: https://pfocr.wikipathways.org/

Genes (29):
- RELA (RELA proto-oncogene, NF-kB subunit)
- JUND (JunD proto-oncogene, AP-1 transcription factor subunit)
- EGF (epidermal growth factor)
- IL2 (interleukin 2)
- OTOR (otoraplin)
- JUNB (JunB proto-oncogene, AP-1 transcription factor subunit)
- FOS (Fos proto-oncogene, AP-1 transcription factor subunit)
- RELB (RELB proto-oncogene, NF-kB subunit)
- EPO (erythropoietin)
- STAM (signal transducing adaptor molecule)
- BAD (BCL2 associated agonist of cell death)
- TRAF6 (TNF receptor associated factor 6)
- NFKB1 (nuclear factor kappa B subunit 1)
- TNF (tumor necrosis factor)
- ATM (ATM serine/threonine kinase)
- REL (REL proto-oncogene, NF-kB subunit)
- NFKB2 (nuclear factor kappa B subunit 2)
- STAT4 (signal transducer and activator of transcription 4)
- EGFR (epidermal growth factor receptor)
- ATF2 (activating transcription factor 2)
- TLR4 (toll like receptor 4)
- FGFR2 (fibroblast growth factor receptor 2)
- UNG (uracil DNA glycosylase)
- TPO (thyroid peroxidase)
- VEGFA (vascular endothelial growth factor A)
- BCL2 (BCL2 apoptosis regulator)
- VCAM1 (vascular cell adhesion molecule 1)
- STAT1 (signal transducer and activator of transcription 1)
- LPA (lipoprotein(a))
